# TG(22:1(13Z)/20:0/20:2n6)

Organism: Homo sapiens
Source: Harmonizome dataset HMDB Metabolites of Enzymes
Set type: metabolite
Association: protein-metabolite associations by manual literature curation
Measurement: association by literature curation

Genes (34):
CES1, CPT1A, LIPG, PNLIP, CPT2, PLB1, APOB, APOA1, MGLL, CEL, LIPF, DGAT2, APOC3, MOGAT1, PNLIPRP2, PNPLA4, PNPLA3, PNLIPRP1, P4HB, LIPA, APOA4, LIPC, CPT1B, APOE, MOGAT2,
SLC27A1, DGAT1, CETP, APOA5, LIPE, MTTP, MOGAT3, CD36, LPL

Link: http://www.hmdb.ca/metabolites/HMDB51480
